Organism: Homo sapiens
Source: Probes & Drugs

Targets (7):
- PBK (PDZ binding kinase): inhibitor; biochemical pActivity 5.77
- RIPK2 (receptor interacting serine/threonine kinase 2): inhibitor; biochemical pActivity 7.55
- RAF1 (Raf-1 proto-oncogene, serine/threonine kinase): biochemical pActivity 8.0
- MAP2K5 (mitogen-activated protein kinase kinase 5): inhibitor; biochemical pActivity 6.64
- PTK6 (protein tyrosine kinase 6): inhibitor; biochemical pActivity 7.34
- SIK2 (salt inducible kinase 2): inhibitor; biochemical pActivity 5.88
- RIPK3 (receptor interacting serine/threonine kinase 3): inhibitor; biochemical pActivity 6.4

Compound: GW432441X
